# TG(22:5(4Z,7Z,10Z,13Z,16Z)/18:0/20:5(5Z,8Z,11Z,14Z,17Z))

Organism: Homo sapiens
Source: Harmonizome dataset HMDB Metabolites of Enzymes
Set type: metabolite
Association: protein-metabolite associations by manual literature curation
Measurement: association by literature curation

Genes (34):
APOA1 APOA4 APOA5 APOB APOC3 APOE CD36 CEL CES1 CETP CPT1A CPT1B CPT2 DGAT1 DGAT2 LIPA LIPC LIPE LIPF LIPG LPL MGLL MOGAT1 MOGAT2 MOGAT3
MTTP P4HB PLB1 PNLIP PNLIPRP1 PNLIPRP2 PNPLA3 PNPLA4 SLC27A1

Link: http://www.hmdb.ca/metabolites/HMDB54937
